Organism: Mus musculus
Source: Gene Ontology annotations
Aspect: biological process
Evidence codes: IEA electronic annotation; ISO sequence orthology

Genes annotated directly (3):
- Pex11a (peroxisomal biogenesis factor 11 alpha): involved in, IEA; ISO
- Pex11b (peroxisomal biogenesis factor 11 beta): involved in, IEA; ISO
- Pex11g (peroxisomal biogenesis factor 11 gamma): involved in, IEA; ISO

GO term: regulation of peroxisome size
Any process that modulates the volume of a peroxisome, a small, membrane-bounded organelle that uses dioxygen (O2) to oxidize organic molecules.
Identifier: GO:0044375
Parent terms: is a regulation of cellular component size
